microRNA set: NIK/NF-kappaB signaling (GO:0038061)
Species: Rattus norvegicus
Database: miEAA, GO Annotations mature

microRNAs (2):
- rno-miR-27b-3p
- rno-miR-27a-3p
